GO term: amino acid metabolic process
Species: Schizosaccharomyces pombe
Database: Gene Ontology annotations
Description: The chemical reactions and pathways involving amino acids, carboxylic acids containing one or more amino groups.
Identifier: GO:0006520
Synonyms: cellular amino acid metabolic process; cellular amino acid metabolism
Parent terms: is a primary metabolic process
Child terms with annotated genes: arginine metabolic process (13); aspartate metabolic process (2); glutamate metabolic process (9); amino acid biosynthetic process (79); amino acid catabolic process (28); aromatic amino acid metabolic process (24); branched-chain amino acid metabolic process (10); carnosine metabolic process (1); amino acid activation (38); proteinogenic amino acid metabolic process (103); non-proteinogenic amino acid metabolic process (27)
Aspect: biological process
Evidence codes: IC inferred by curator; IEA electronic annotation

Genes annotated directly (1):
- SPOM_SPAC6B12.04C (aminotransferase class I and II): involved in, IC

Genes annotated directly: involved in, IEA (12):
- tda1 (threonine ammonia-lyase)
- gdh1 (NADP-specific glutamate dehydrogenase Gdh1)
- pha2 (prephenate dehydratase Pha2)
- SPOM_SPAC9E9.06C (threonine synthase)
- arg3 (ornithine carbamoyltransferase Arg3)
- gly1 (threonine aldolase Gly1)
- gdh2 (NAD-dependent glutamate dehydrogenase Gdh2)
- met17 (homocysteine synthase Met17)
- ura1 (bifunctional carbamoyl-phosphate synthase/aspartate carbamoyltransferase Ura1)
- maa1 (aspartate aminotransferase Maa1)
- caa1 (aspartate aminotransferase)
- hom6 (homoserine dehydrogenase)

Further genes annotated to more specific terms (147):
- gcv2 (glycine cleavage complex subunit P)
- SPOM_SPBC8D2.18C (adenosylhomocysteinase)
- met26 (homocysteine methyltransferase Met26)
- ssd2 (succinate-semialdehyde dehydrogenase)
- car1 (arginase Car1)
- pro3 (delta-1-pyrroline-5-carboxylate reductase)
- SPOM_SPCC1672.01 (histidinol-phosphatase)
- lys1 (aminoadipate-semialdehyde dehydrogenase)
- SPOM_SPBC24C6.03 (proline--tRNA (Pro) ligase)
- aro2 (chorismate synthase)
- mse1 (glutamyl--tRNA (Glu) ligase Mse1)
- SPOM_SPAC4G8.09 (leucine--tRNA (Leu) ligase)
- gcv3 (glycine decarboxylase complex subunit H)
- SPOM_SPBPB8B6.05C (L-asparaginase)
- nrs1 (asparagine--tRNA (Asn) ligase Nrs1)
- SPOM_SPCC576.06C (tyrosine--tRNA (Tyr) ligase)
- sam1 (S-adenosylmethionine synthetase)
- alr1 (alanine racemase Alr1)
- grs1 (glycine--tRNA (Gly) ligase Grs1)
- drs1 (aspartate--tRNA (Asp) ligase Drs1)
- SPOM_SPBC12C2.03C (methionine synthase reductase)
- lys3 (saccharopine dehydrogenase Lys3)
- SPOM_SPAC1039.06 (D-serine ammonia-lyase activity)
- gta1 (glutamyl-tRNA amidotransferase alpha subunit)
- trs1 (threonine--tRNA (Thr) ligase Trs1)
- pro2 (glutamate 5-kinase)
- gcv1 (glycine decarboxylase T subunit gcv1)
- cys2 (homoserine O-acetyltransferase)
- alt1 (alanine aminotransferase Alt1)
- SPOM_SPAC186.03 (L-asparaginase)
- aru1 (arginase Aru1)
- SPOM_SPAC23A1.14C (cystathionine gamma-synthase-like protein)
- gln1 (glutamate-ammonia ligase Gln1)
- shm1 (serine hydroxymethyltransferase)
- ilv1 (acetolactate synthase catalytic subunit)
- frs2 (phenylalanine--tRNA (Phe) ligase alpha subunit Frs2)
- ism1 (isoleucine--tRNA (Ile) ligase)
- cys12 (cysteine synthase-like protein Cys12)
- rar1 (methionine--tRNA (Met) ligase Rar1)
- aro7 (chorismate mutase)
- asn1 (asparagine synthetase)
- dld1 (dihydrolipoamide dehydrogenase Dld1)
- lys7 (alpha-aminoadipate reductase phosphopantetheinyl transferase Lys7)
- ilv6 (acetolactate synthase regulatory subunit Ilv6)
- arg11 (N-acetyl-gamma-glutamyl-phosphate reductase/acetylglutamate kinase)
- ilv3 (dihydroxy-acid dehydratase)
- shm2 (serine hydroxymethyltransferase Shm2)
- msf1 (phenylalanyl-tRNA synthetase)
- SPOM_SPBC1773.13 (aromatic aminotransferase)
- msw1 (tryptophan--tRNA (Trp) ligase Msw1)
- tyr1 (NADP-dependent prephenate dehydrogenase Tyr1)
- arg41 (argininosuccinate lyase)
- ser2 (phosphoserine phosphatase Ser2)
- abz1 (para-aminobenzoate synthase)
- dar2 (aspartate--tRNA (Asp) ligase)
- uga1 (4-aminobutyrate transaminase)
- qrs1 (glutaminyl--tRNA(Gln) ligase Qrs1)
- SPOM_SPBPB21E7.09 (L-asparaginase)
- his6 (1-(5-phosphoribosyl)-5-)
- met6 (homoserine O-acetyltransferase Met6)
- leu2 (3-isopropylmalate dehydratase Leu2)
- met3 (cystathionine gamma-synthase)
- slm5 (asparagine--tRNA (Asn) ligase Slm5)
- mta1 (S-methyl-5-thioadenosine phosphorylase)
- srs1 (serine--tRNA (Ser) ligase Srs1)
- hrs1 (histidine--tRNA (His) ligase Hrs1)
- sry1 (serine racemase Sry1)
- arg4 (arginine specific carbamoyl-phosphate synthase Arg4)
- cbl1 (cystathionine beta-lyase)
- mde1 (5'-methylthioribulose-1-phosphate dehydratase)
- SPOM_SPAC1783.01 (methionine synthase reductase)
- ser3 (D-3 phosphoglycerate dehydrogenase Ser3)
- arg5 (arginine specific carbamoyl-phosphate synthase subunit Arg5)
- SPOM_SPAC57A7.07C (homocysteine methyltransferase)
- his5 (imidazoleglycerol-phosphate dehydratase His5)
- trp1 (anthranilate synthase component II)
- hom2 (aspartate semialdehyde dehydrogenase)
- alr2 (alanine racemase Alr2)
- mri1 (methylthioribose-1-phosphate isomerase)
- his1 (ATP phosphoribosyltransferase)
- ala1 (alanine--tRNA (Ala) ligase Ala1)
- irs1 (isoleucine--tRNA(Ile) ligase Irs1)
- put2 (delta-1-pyrroline-5-carboxylate dehydrogenase)
- trp4 (phosphoribosylanthranilate transferase Trp4)
- pro1 (gamma-glutamyl phosphate reductase Pro1)
- car2 (ornithine transaminase Car2)
- lys2 (homoaconitate hydratase Lys2)
- thr1 (homoserine kinase)
- vrs2 (valine--tRNA (Val) ligase Vrs2/Vas2)
- leu1 (3-isopropylmalate dehydrogenase)
- SPOM_SPAC1039.07C (alanine-glyoxylate transaminase)
- met9 (methylenetetrahydrofolate reductase Met9)
- SPOM_SPCC569.07 (aromatic aminotransferase)
- lys12 (homoisocitrate dehydrogenase Lys12)
- lrs1 (leucine--tRNA (Leu) ligase Lrs1)
- qns1 (glutamine-dependent NAD(+) synthetase)
- dgc1 (D-glutamate cyclase)
- SPOM_SPAP8A3.07C (phospho-2-dehydro-3-deoxyheptonate aldolase)
- trp2 (tryptophan synthase)
- dia4 (serine--tRNA (Ser) ligase)
- leu3 (2-isopropylmalate synthase Leu3)
- lys4 (homocitrate synthase)
- adi1 (acireductone dioxygenase family protein)
- sib1 (ferrichrome synthetase Sib1)
- utr4 (methionine salvage haloacid dehalogenase-like hydrolase)
- aga1 (glutamate N-acetyltransferase)
- arg6 (acetylglutamate synthase Arg6)
- prs1 (proline--tRNA (Pro) ligase Prs1)
- SPOM_SPAC24H6.10C (phospho-2-dehydro-3-deoxyheptonate aldolase)
- eca39 (branched chain amino acid aminotransferase Eca39)
- arg7 (argininosuccinate lyase)
- yrs1 (tyrosine--tRNA (Tyr) ligase Yrs1)
- ssd1 (succinate-semialdehyde dehydrogenase (NAD(P)(+)))
- mrs1 (arginine--tRNA (Arg) ligase Rrs1/Mrs1)
- his2 (histidinol dehydrogenase His2)
- vrs1 (valine--tRNA (Val) ligase Vrs1/Vas1)
- SPOM_SPAC56E4.03 (aromatic aminotransferase)
- frs1 (phenylalanine--tRNA (Phe) ligase beta subunit Frs1)
- wrs1 (tryptophan-tRNA ligase Wrs1)
- SPOM_SPAC24C9.09 (threonine--tRNA (Thr) ligase)
- hom3 (aspartate kinase)
- trp3 (anthranilate synthase component I)
- arg12 (argininosuccinate synthase)
- cys11 (cysteine synthase)
- snr1 (mitochondrial 37S ribosomal protein mS47)
- gus1 (glutamate-tRNA ligase)
- SPOM_SPBC1778.07 (carnosine N-methyltransferase)
- his4 (imidazoleglycerol-phosphate synthase)
- aro1 (multifunctional aromatic polypeptide Aro1)
- krs1 (lysine--tRNA (Lys) ligase Krs1)
- met11 (methylenetetrahydrofolate reductase Met11)
- put1 (proline dehydrogenase)
- gta2 (glutamyl-tRNA amidotransferase beta subunit Gta2)
- msk1 (lysine--tRNA (Lys) ligase)
- SPOM_SPAC1039.08 (serine acetyltransferase)
- SPOM_SPAC9.06C (5'-methylthioribulose-1-phosphate dehydratase)
- glt1 (glutamate synthase Glt1)
- his7 (phosphoribosyl-AMP cyclohydrolase/phosphoribosyl-ATP pyrophosphohydrolase His7)
- lys9 (saccharopine dehydrogenase)
- dao1 (D-amino acid oxidase)
- arg1 (acetylornithine aminotransferase)
- msm1 (methionine--tRNA (Met) ligase)
- ilv5 (acetohydroxyacid reductoisomerase)
- SPOM_SPAC977.12 (L-asparaginase)
- ser1 (phosphoserine aminotransferase)
- his3 (bifunctional histidinol-phosphate aminotransferase/imidazole acetol phosphate transaminase His3)
- SPOM_SPAC29E6.06C (cysteine--tRNA(Cys) ligase Crs1)
